# pigment cell differentiation (GO:0050931)

Organism: Drosophila melanogaster
Source: FlyEnrichr library GO Biological Process GeneRIF Predicted zscore
Set type: genes predicted for the term from their co-expression with genes already linked to it

Genes (37):
Kdm5, Mi-2, Ino80, jumu, BRWD3, nito, Polr2A, ed, jing, mbt, pon, mnb, east, Nup358, Gug, PDZ-GEF, ADD1, Psi, shg, Spt6, Sfmbt, da, Delta, pzg, fs(1)h,
zld, Rok, dx, psq, hang, Set8, Top2, Nup153, chif, hop, XNP, Chro
